GO term: cellular defense response
Species: Arabidopsis thaliana
Database: Gene Ontology annotations
Description: A defense response that is mediated by cells.
Identifier: GO:0006968
Synonyms: cellular defence response
Parent terms: is a defense response
Aspect: biological process
Evidence codes: IDA direct assay; ISS sequence or structural similarity

Genes annotated directly (2):
- AT3G06980 (DEA(D/H)-box RNA helicase family protein): involved in, ISS
- SNC4 (suppressor of npr1-1 constitutive 4): involved in, IDA PMID:20508139
